Organism: Mus musculus
Source: Alliance of Genome Resources disease annotations
Evidence codes: IEA electronic annotation

Associated genes (1):
- Vsx2 (visual system homeobox 2): implicated via orthology, IEA based on VSX2 (Hsa)

Disease: isolated microphthalmia 2
An isolated microphthalmia characterized by autosomal recessive inheritance of bilateral profound microphthalmia without associated anomalies and with normal intelligence that has material basis in homozygous mutation in the CHX10 gene on chromosome 14q24.
Identifier: DOID:0060839
Synonyms: isolated clinical anophthalmia; MCOP2
Parent terms: is a autosomal recessive disease; is a isolated microphthalmia
